PMC3715730 F3
Homo sapiens, Enrichr library PFOCR Pathways 2023

Study: PMC3715730
Set type: genes read from a pathway figure of a published paper
Resource: https://pfocr.wikipathways.org/

Genes (11):
- STAT1 (signal transducer and activator of transcription 1)
- AK2 (adenylate kinase 2)
- PIAS1 (protein inhibitor of activated STAT 1)
- IFIT1BL1
- TYK2 (tyrosine kinase 2)
- IFIT1 (interferon induced protein with tetratricopeptide repeats 1)
- STAT2 (signal transducer and activator of transcription 2)
- IFNG (interferon gamma)
- IFIT1BL2
- IRF1 (interferon regulatory factor 1)
- IRF9 (interferon regulatory factor 9)
